Organism: Gallus gallus
Source: Gene Ontology annotations
Aspect: cellular component
Evidence codes: IEA electronic annotation

Genes annotated directly (1):
- POLD2: part of, IEA

Further genes annotated to more specific terms (16):
- POLG
- POLD3
- POLG2
- POLE4
- POLE
- PRIM1 (primase (DNA) subunit 1)
- POLA2
- MAD2L2 (mitotic arrest deficient 2 like 2)
- POLE3
- REV3L
- POLD1
- POLA1
- POLD4
- PRIM2 (primase (DNA) subunit 2)
- POLE2
- TWNK (twinkle mtDNA helicase)

GO term: DNA polymerase complex
A protein complex that possesses DNA polymerase activity and is involved in template directed synthesis of DNA.
Identifier: GO:0042575
Parent terms: is a transferase complex, transferring phosphorus-containing groups; is a intracellular protein-containing complex
Child terms with annotated genes: alpha DNA polymerase:primase complex (5); gamma DNA polymerase complex (2); epsilon DNA polymerase complex (4); zeta DNA polymerase complex (2); delta DNA polymerase complex (3)
